DNA-templated viral transcription
Rattus norvegicus, Gene Ontology annotations

A transcription process that uses a viral DNA as a template.

Identifier: GO:0039695
Parent terms: is a viral transcription
Aspect: biological process
Evidence codes: IEA electronic annotation; ISO sequence orthology

Genes annotated directly (1):
- Dhx9 (DExH-box helicase 9): involved in, IEA; ISO
